# KNS-42

Organism: Homo sapiens
Source: Enrichr library DepMap WG CRISPR Screens Broad CellLines 2019
Set type: genes whose CRISPR knockout reduces the fitness of a cancer cell line
Resource: https://depmap.org/

Genes (306):
ABCB10, ABT1, ACD, ACSL3, ACTR3, ADNP, AKIRIN1, AKR7A3, ALX3, APC, ARF6, ARHGAP23, ARPC5, ASF1A, ASF1B, ASL, ASPM, ASS1, ATIC, ATP5MG, ATP6V0D1, ATXN10, ATXN7L3, BBLN, BCCIP,
BLTP2, BRAT1, BRD1, BRD2, BRD8, BRPF1, BTF3, C19orf25, C1orf74, C3orf38, C4A, C6orf47, CAMLG, CAPN9, CCDC137, CCDC144NL, CCDC78, CCND2, CD1D, CDH24, CDH5, CDK4, CENPP, CEP55, CHRND,
CHST4, CHTF18, CIAO2A, CIT, CLEC14A, CLK2, COG6, COIL, COPS9, COQ5, COX11, COX19, CPAMD8, CRAMP1, CRTC3, CSNK2A3, CTAGE9, DAZAP2, DCAF6, DDX19B, DERL2, DHX29, DHX38, DIDO1, DNAJA1,
DNM1, DNMT1, DPF2, DPH2, DPPA3, DPPA5, DSCC1, DTD2, DTX2, ECT2L, EEF1AKMT2, EEF1E1, EHMT1, ELOF1, ELOVL1, ELP4, EP300, EPC2, EXOC2, FAM229A, FANCF, FBXW12, FCN2, FETUB, FH,
FPGS, FTH1, FURIN, GAB2, GAB4, GATA3, GEMIN2, GJA1, GPBP1, GPR137C, GPR179, GSDMD, GTF2F1, GTF2H2, GTF2I, GTF3C3, H1-4, H2BC3, H3-3B, HCRTR1, HES7, HMGN1, HS6ST1, HSP90AB1, HSPA8,
IFNLR1, IFT140, IGF1R, IGSF3, IRS2, ITGAV, ITGB5, IZUMO4, JHY, KCTD10, KEAP1, KIF18B, KIF20A, KLF5, KLF7, KMT2A, KPNA6, LCN10, LCN6, LCN8, LIMD2, LIN52, LSM10, LTBP3, LUZP1,
MARCKS, MATK, MCRS1, MEAF6, MED15, MED23, MED24, MED27, MEN1, MEX3A, MIGA2, MINDY2, MRM2, MRPL24, MRPL44, MRPL51, MRPS28, MTERF4, MTMR3, MYB, MYCN, MZF1, NAA30, NAA40, NAGLU,
NDUFB3, NEMF, NIPBL, NISCH, NMNAT1, NPM3, NUBPL, OBP2A, OGFR, OR10C1, OR4N2, OSBP, OTX1, OVCA2, OVOL2, OXA1L, PAGR1, PALM, PAX6, PAXIP1, PDCD6IP, PDCL, PDGFRA, PDK2, PDSS2,
PFAS, PFDN4, PGM5, PI4KB, PIGX, PNISR, POLG, POLR1G, PRAMEF17, PRAMEF5, PRODH, PSME2, PTAR1, PTMA, PTTG1, RAB4A, RAD1, RANBP1, RARRES2, RBX1, RFC1, RFFL, RFK, RFWD3, RHOA,
RILPL2, RNF103, RPP25L, RPS10, RPUSD3, RRAGA, RREB1, SAP130, SCAF4, SCPEP1, SET, SGCE, SGPP1, SH3RF2, SIVA1, SLC16A5, SLC25A18, SLC35G6, SLC4A7, SLX9, SMARCC1, SMCR8, SNRPA, SOCS3, SOX10,
SOX2, SP9, SPACA9, SPDYE1, SRD5A3, SRI, SUPT20H, TADA1, TADA2B, TAF12, TAF1A, TAF4, TAF5L, TAF6L, TBP, TEKT2, TEPSIN, TIGD1, TM2D2, TM2D3, TM7SF2, TMED10, TMEM240, TMEM82, TNS3,
TP53I3, TRIP12, TRIP13, TRIP6, TRNP1, TTC14, TTF1, TUBA1A, TUBG2, TVP23C, TWF1, UBE2C, UBE2O, UCK1, UMPS, UNC80, USH1G, VCPIP1, VPS54, WBP1L, WWTR1, YPEL1, ZBTB7A, ZCWPW2, ZNF133,
ZNF169, ZNF174, ZNF335, ZNF469, ZNF658, ZNHIT1
